sperm individualization
Caenorhabditis elegans, Gene Ontology annotations

The resolution of the male germline syncytium or cyst into individual gametes by packaging each spermatid into its own plasma membrane.

Identifier: GO:0007291
Parent terms: is a developmental process involved in reproduction; is a cellularization; part of spermatid development
Aspect: biological process
Evidence codes: IBA biological aspect of ancestor

Genes annotated directly (1):
- cfap-20 (Cilia- and flagella-associated protein 20): involved in, IBA
